Drugs and their targets in the Therapeutic Target Database (DSigDB)
Organism: Homo sapiens

CHEMBL513763: inhibitor of CNR1
CHEMBL1081623: inhibitor of CNR2
JWH-203: inhibitor of CNR2
CHEMBL187559: inhibitor of CNR2
CHEMBL364111: inhibitor of CNR2
CHEMBL186525: inhibitor of CNR2
CHEMBL190305: inhibitor of CNR2
CHEMBL188887: inhibitor of CNR2
JWH-201: inhibitor of CNR2
CHEMBL189545: inhibitor of CNR2
CHEMBL522550: inhibitor of CNR2
CHEMBL188494: inhibitor of CNR2
864445-43-2: inhibitor of CNR2
CHEMBL188819: inhibitor of CNR2
JWH-167: inhibitor of CNR2
CHEMBL361088: inhibitor of CNR2
JWH-302: inhibitor of CNR2
GNF-PF-5188: inhibitor of CNR2
CHEMBL361032: inhibitor of CNR2
CHEMBL263399: inhibitor of CNR2
CHEMBL187813: inhibitor of CNR2
SureCN1432281: antagonist of CNR2
CHEMBL187883: inhibitor of CNR2
CHEMBL408060: inhibitor of CNR2
CHEMBL188910: inhibitor of CNR2
CHEMBL187771: inhibitor of CNR2
CHEMBL190469: inhibitor of CNR2
CHEMBL188822: inhibitor of CNR2
CHEMBL1212958: inhibitor of CNR2
Palmitoylethanolamide: agonist of CNR2
JWH-249: inhibitor of CNR2
CHEMBL263885: inhibitor of CNR2
JWH-015: agonist of CNR2
CHEMBL407763: inhibitor of CNR2
CHEMBL187412: inhibitor of CNR2
CHEMBL187354: inhibitor of CNR2
CHEMBL427524: inhibitor of CNR2
CHEMBL259293: inhibitor of CNR2
JWH-251: inhibitor of CNR2
CHEMBL219243: inhibitor of CNR2, CNR1
